Organism: Homo sapiens
Source: TFLink, small-scale evidence

Targets (6):
- ARHGEF1 (Rho guanine nucleotide exchange factor 1): chromatin immunoprecipitation assay, inferred by curator [GTRD, TRRUST]; PMID 29087512, 27924024, 17379095
- NCAM1 (neural cell adhesion molecule 1): inferred by curator [TRED]; PMID 17202159
- PGR (progesterone receptor): inferred by curator [FANTOM4_via_DoRothEA, TRRUST]; PMID 10875927, 29087512, 20211142
- PTN (pleiotrophin): chromatin immunoprecipitation assay, electrophoretic mobility shift assay, inferred by curator [HTRI, TRRUST]; PMID 29087512, 22900683, 15757903
- TH (tyrosine hydroxylase): inferred by curator [TRED, TRRUST]; PMID 17202159, 12670698, 29087512
- TP53 (tumor protein p53): inferred by curator [TRED]; PMID 17202159

Transcription factor: HOXA5 (homeobox A5)
